Organism: Homo sapiens
Source: miEAA, miRPathDB GO Biological process mature

microRNAs (7):
- hsa-miR-125b-5p
- hsa-miR-205-5p
- hsa-miR-625-5p
- hsa-miR-1301-3p
- hsa-miR-619-3p
- hsa-miR-744-5p
- hsa-miR-30c-5p

microRNA set: positive regulation of intracellular estrogen receptor signaling pathway
